# Coxa valga

Organism: Homo sapiens
Source: Enrichr library DisGeNET
Set type: genes associated with a disease
Resource: https://www.disgenet.org

Genes (33):
- IFIH1 (interferon induced with helicase C domain 1)
- ADAMTSL2 (ADAMTS like 2)
- KCNJ8 (potassium inwardly rectifying channel subfamily J member 8)
- COL2A1 (collagen type II alpha 1 chain)
- ATRX (ATRX chromatin remodeler)
- NFIX (nuclear factor I X)
- XYLT1 (xylosyltransferase 1)
- HSPG2 (heparan sulfate proteoglycan 2)
- GALNS (galactosamine (N-acetyl)-6-sulfatase)
- RAB23 (RAB23, member RAS oncogene family)
- FLNA (filamin A)
- ADAMTS2 (ADAM metallopeptidase with thrombospondin type 1 motif 2)
- B4GALT7 (beta-1,4-galactosyltransferase 7)
- IDUA (alpha-L-iduronidase)
- FUCA1 (alpha-L-fucosidase 1)
- RBM8A (RNA binding motif protein 8A)
- EIF2AK3 (eukaryotic translation initiation factor 2 alpha kinase 3)
- ARID1B (AT-rich interaction domain 1B)
- BGN (biglycan)
- ATP7A (ATPase copper transporting alpha)
- B3GALT6 (beta-1,3-galactosyltransferase 6)
- EXTL3 (exostosin like glycosyltransferase 3)
- ERCC6 (ERCC excision repair 6, chromatin remodeling factor)
- INPP5K (inositol polyphosphate-5-phosphatase K)
- ARCN1 (archain 1 coat protein complex I subunit delta)
- GLB1 (galactosidase beta 1)
- RPS6KA3 (ribosomal protein S6 kinase A3)
- CANT1 (calcium activated nucleotidase 1)
- ABCC9 (ATP binding cassette subfamily C member 9)
- SIL1 (SIL1 nucleotide exchange factor)
- COL11A1 (collagen type XI alpha 1 chain)
- MGAT2 (alpha-1,6-mannosyl-glycoprotein 2-beta-N-acetylglucosaminyltransferase)
- EZH2 (enhancer of zeste 2 polycomb repressive complex 2 subunit)
